Organism: Mus musculus
Source: MSigDB 2026.2.Mm, Mammalian Phenotype Ontology

Members (500):
Gt(ROSA)26Sor, Marveld1, Ddx4, Adam5, Pip5k1c, Pex7, Fut4, Drd2, Mmp28, Pitx2, Erbb2, Mpz, Fbxo41, Cckar, Erbb3, Tmem102, Pde4b, Adam9, Igsf3, Arhgap25, Evl, Efna5, Pla2g10, Gpsm3, Was,
Unc5c, Sorbs3, Pon2, Arhgef6, Wdr11, Gcnt1, Fgf6, Spart, Plet1, Glg1, Myo9a, Wdpcp, Ass1, Csf1, Ccr10, Itgam, Egfr, Appl2, Tnf, Phox2b, Sdccag8, Tax1bp1, Il6, Ednrb, Npr1,
Bmal1, Ilk, Anxa1, Map3k12, Sun1, Gdf3, Reln, Folr1, Lpar6, Nfe2l2, Itgal, Sell, Fezf1, Capns1, Nckap1l, Coro1a, Pmis2, Fgf2, Catsperz, Tuba1a, Ajuba, Map2k1, Ccrl2, Kit, Atp2a2,
Pggt1b, Rhob, Lilrb4a, S100a4, Ccr1, Tpbg, Ccser2, Tns3, Pla2g2d, Strip1, Med12, Adora2b, Dock2, Dock10, Ube2o, Nectin2, Tlr2, Clic4, Flrt2, Itga8, Mboat7, Rock1, Arx, Ccl28, Gata3,
Zfp503, Zfp451, Fas, Nfkb2, Ccr5, Nlrp12, Arhgef4, Traf3ip2, Glrx, Cyld, Pilra, Zyx, Prickle1, Rapgef2, Apaf1, Egr2, Fcer2a, Fut7, Ccr2, Adam1a, Manf, Ehd1, Slc35c1, Wasl, Diaph1,
Lrch1, Vegfa, Tlr5, Nicol1, Dact2, Selenok, Sh2d3c, Esyt2, Tpsb2, Plxnc1, Sgpl1, Gsn, Ccr7, Spem2, Zbtb18, Cav1, Clasp2, Map3k1, Trp53bp2, F3, Cd47, Arfgef2, Ston1, Mrc2, Psen1,
Pak2, Plgrkt, Il18, Lmnb2, Tlr4, Itgb7, Vcam1, Fktn, Sphk2, Dlc1, S1pr2, Gpr34, Nckap1, Itga4, Nono, Efnb2, Calr, Rax, Csf3r, Hif1a, Fpr2, Foxc1, Ppbp, Cspg4, Ccl2,
Prss55, Csf2, Efnb1, Ccdc8, Cmklr1, Cdkn1a, Ninj1, Skor2, Pkn2, Zfp950, Muc2, Pgap1, Wdr1, Rgs1, Calr3, Fpr1, Ccr3, Dock1, F2rl1, Vdr, Specc1l, Mtor, Rassf5, Fndc3b, Ifng,
Gbx2, Gmfg, Lhx6, Cdkn1b, Ncald, S100a9, Hprt1, Gab1, Ace, Enkur, Wnt5a, Nrp1, Adam17, Ly6k, Met, Mapk8ip3, Flot1, Ctsc, Pdgfrb, Kitl, Edil3, Rac2, Arpc3, Fyb1, Ptk2b,
Tlr9, Ifngr2, Itgb1, Abhd2, Ros1, Hhex, Tcof1, Cytip, Prss37, Cd44, Nedd9, Gfra3, Cftr, Fbxo45, Aoc3, Actn4, Plcg2, Sema3f, Bcas3, Arb2a, Git2, Nos1, Cdh5, Ccdc88a, Tbx1,
Fkrp, B4gat1, Ptk2, Sema3c, Ccr6, Cnn2, Chrd, Sema4c, Dync1li1, Sox10, Syne2, Pecam1, Cxcl12, Six1, Pcdh19, Ovch2, Aldh1a2, Ret, Stat6, Amot, Top2b, Plec, Glb1, Kif14, Inpp5d,
Dcbld2, Nkx2-3, Arhgef28, Pafah1b1, Icam1, Dgcr8, Itga6, Hoxa1, Esm1, Ltb4r1, Cd22, Strada, Nrp2, Cd99l2, Trio, Capn1, Dab1, Nostrin, Rel, Myo1g, Lsp1, Schip1, Capg, Spp1, Plaa,
Sox1, Neurog2, Tex101, Lrp8, Myh10, Jun, Pde4d, Sh3pxd2b, Ffar2, Aggf1, Myf5, Pax5, Brca1, Ager, Coro7, Olig3, Kif2a, Adgrg1, Mmp7, Fgfr1, Selp, Myo1f, St3gal4, Cttn, Parp1,
Myh9, Il4ra, Adam2, Pax3, Uhmk1, Nrg1, Foxo6, Chst2, Apc2, Mcoln2, Dock11, Dync1h1, Hdac6, Arid5b, Arhgap45, Btbd7, Adamts20, Selplg, Plxnb2, Ptn, Mdk, Mdga1, Adamts7, Pomgnt2, Arhgef2,
Prex1, Gli3, Cfl1, Zfand5, Inava, Chd7, En1, Alox5, Plau, Thoc2, Cntnap2, Drd1, Myo9b, Cd151, Tmem182, Tmem94, Lmnb1, Hhipl1, Arhgef7, Ndrg2, Cd82, Pdgfra, Smad3, Foxd3, Marco,
Ecscr, Flnb, Prdm1, Lgals7, Cdc42ep1, Cxcr4, Foxi1, Pdilt, Rap1a, Cdkn2c, Ywhae, Serpinb1a, Pibf1, B4galt1, Acrbp, Cxcr2, Ntrk2, S1pr1, Crmp1, Mpp1, Slc37a4, Galnt1, Lhx5, Mad2l2, Ncoa3,
Adm2, Nox1, Nde1, Appl1, Rac1, Kdr, Lbx1, Tbx21, Lpar4, Esr1, Celsr3, Cadps2, Tmem268, Cd36, Setd3, Lgals3, Trpv2, Kat6b, Esam, Itgb2, Ptges, Fgf13, Ccdc141, Prss59, Wdfy3,
Sele, Flt3l, Cxcr3, Gnai2, Gnpat, Flt1, Litaf, Sdc4, Pik3r5, Rapgef1, Cx3cr1, Astn1, Ywhaz, Il33, Tmprss12, Ppp1r18, Angptl2, Cd163, Cxcl13, Dennd1a, Mtss1, Plaur, Gpr15lg, Pik3cg, Il1r1,
Slc22a14, Robo4, Vim, Mxra7, Stk4, Palld, Plg, Zeb2, Traf4, St3gal6, Pik3r4, Olig2, Ror2, Lypd4, Cd40lg, Rasgrp4, Nos3, Pak4, Otulin, Cd69, Plxna2, Ppm1a, Mospd2, Gpr132, Cend1,
Ripply3, Pomk, Hpse, Fzr1, Bicd2, Thbd, Auts2, Unc5d, Rab13, Itgb3, Kcnj6, Msn, Chst4, Camp, Lmx1a, Eppk1, Cxcr5, Fscn1, Dock8, Nckipsd, Robo1, Sim1, Usp6nl, Plxnd1, Camsap1

Gene list: MP_ABNORMAL_CELL_MIGRATION
any anomaly in the movement of cells from one site to another, often occurring during developmental or chemotactic processes
Exact source: MP:0003091
